Gene set: PMC6863963 F1
Species: Homo sapiens
Database: Enrichr library PFOCR Pathways 2023
Study: PMC6863963
Set type: genes read from a pathway figure of a published paper
Resource: https://pfocr.wikipathways.org/

Genes (9):
IPO5, RASAL2, MTOR, VEGFA, ETS1, TSC2, SOX2, GSK3B, CD44
